GO term: histone crotonyltransferase activity
Species: Canis lupus familiaris
Database: Gene Ontology annotations
Description: Catalysis of the reaction: crotonyl-CoA + histone = CoA + crotonyl-histone.
Identifier: GO:0140068
Parent terms: is a peptide crotonyltransferase activity; is a histone modifying activity
Aspect: molecular function
Evidence codes: IEA electronic annotation

Genes annotated directly (1):
- EP300 (E1A binding protein p300): enables, IEA
